Set: PMC4394599 F2
Species: Homo sapiens
Database: Enrichr library PFOCR Pathways 2023
Study: PMC4394599
Set type: genes read from a pathway figure of a published paper
Resource: https://pfocr.wikipathways.org/

Genes (10):
- PDK4 (pyruvate dehydrogenase kinase 4)
- ENO1B
- ENO1 (enolase 1)
- MYC (MYC proto-oncogene, bHLH transcription factor)
- PTEN (phosphatase and tensin homolog)
- HK2 (hexokinase 2)
- MTOR (mechanistic target of rapamycin kinase)
- TIGAR (TP53 induced glycolysis regulatory phosphatase)
- PGD (phosphogluconate dehydrogenase)
- SCO2 (synthesis of cytochrome C oxidase 2)
